Organism: Homo sapiens
Source: Enrichr library DisGeNET
Set type: genes associated with a disease
Resource: https://www.disgenet.org

Genes (184):
ABCF1, ADA, ADAD1, AKR1B1, ALB, AQP2, ARID1B, ATG5, ATP6V1G2-DDX39B, ATXN2, BACH2, BLTP1, BOLL, BTNL2, CARINH, CASP1, CCDST, CCL11, CCL17, CCL19, CCL2, CCL20, CCL24, CCL3, CCL4,
CCL7, CCL8, CCR1, CCR2, CCR6, CCR9, CD14, CD247, CD274, CD40LG, CLEC16A, CLEC4A, COMMD1, CRHR1, CSTA, CX3CL1, CXCL1, CXCL5, CXCL9, CXCR2, CXCR3, CYP1A1, D2HGDH, DDX39B, DIAPH1,
DSG1, EMSY, F2RL1, FAM114A1, FCER1G, FLG, FLJ40194, FOXO1, GLB1, GSAP, GSDMB, GZMB, HAVCR2, HCG23, HDAC7, HLA-B, HLA-DPA1, HLA-DPB1, HLA-DQA1, HLA-DQB1, HLA-DRA, HLA-DRB1, HLA-DRB4, HLA-DRB5, HP,
HSPD1, HSPE1-MOB4, HTR2B, IFNG, IKZF3, IL13, IL16, IL17A, IL18, IL18R1, IL18RAP, IL1B, IL1R1, IL1R2, IL2, IL2RA, IL2RB, IL31, IL33, IL33R, IL36R, IL4, IL5RA, IL6, IL6R,
IL6ST, IL7R, ITGB2, ITGB8, ITPKB, ITPR3, JAK2, JAZF1, KNG1, KYAT1, LINC00299, LINC01149, LINC02579, LMAN1, LPP, LRRC32, LRRC3C, MANBA, MAP2K6, MICA, MIR3142HG, MOB4, MTHFR, MYLK, NDFIP1,
NFATC2, NFKBIL1, NOS1, NRROS, ORMDL3, PBX2, PEX14, PF4, PHF19, PLCL1, PPBP, PSMA6, PSMD3, PTPRK, PVT1, RAD51B, RASA2, RERE, RFTN2, RORA, RORC, RTEL1, RTEL1-TNFRSF6B, RUNX3, SELP,
SFTPD, SIK1, SLC15A2, SLC6A3, SLC9A4, SMAD3, SPP1, STAT5B, SUFU, TAC1, TGFB1, TGM5, TH2LCRR, TLR1, TLR10, TLR2, TLR4, TLR6, TNF, TNFAIP3, TNFAIP8, TNFRSF11A, TNFRSF1A, TNFRSF1B, TRPA1,
TRPV1, TSBP1, TSLP, TTC6, WDR36, ZNF217, ZNF365, ZNF652, ZPBP2

Set: Hypersensitivity
